Transcription factor: PIF4 (AT2G43010)
Organism: Arabidopsis thaliana
Source: AGRIS AtRegNet

Confirmed direct targets, activated, PMID 22437497 (1):
- FT (PEBP (phosphatidylethanolamine-binding protein) family protein)

Confirmed direct targets, activated, PMID 4261840 (1):
NYE1

Confirmed direct targets, repressed, PMID 4261840 (2):
- GLK2 (GOLDEN2-like 2)
- GPRI1 (GBF's pro-rich region-interacting factor 1)

Unconfirmed direct targets, activated, PMID 19380720 (36):
ABCG11, AT1G01320, AT1G11440, AT1G15350, AT1G21060, AT1G29500, AT3G04903, AT3G08610, AT3G12290, AT3G25727, AT4G14905, AT4G25620, AT5G27220, AT5G42690, AT5G44440, AT5G49370, AT5G49690, ATAUX2-11, ATBETAFRUCT4, AXR3, DEG2, DOF6, EXO70B2, FLA5, GONST1,
KCS19, KT2, NAC062, OMT1, PEN2, PIF4, PIL6, RABA1f, SCPL34, TCP4, XBAT33

Unconfirmed direct targets, activated, PMID 19619162 (60):
AT2G28200 HFR1 ARP1 EEL AT4G11610 PME2 AT4G25260 AT5G07030 IAA19 SNRK2.5 GH9B13 XTH15 P1R1 COR413IM1 AT1G12070 MGL AT1G76240 PAR1 ST2A ST2B AT5G66590 PUB43 AT3G54510 ADS1 AT2G19660
AT2G41640 HB-2 AT3G55840 LUP1 AT5G23870 FAR1 AT1G21400 AT5G67390 AT4G38860 SAUR23 AT4G30410 CKX5 AT4G13790 CIPK25 RGF6 ENODL8 SAUR9 HB-3 RCI2B AT5G04120 AT5G02580 AT5G02540 OLEO3 AT4G35720 AT3G08030
HSD5 AT1G01390 AT4G25580 AT5G57670 AT4G29270 GA2OX6 WRKY22 AT2G26440 ARGOS AT2G47780

Unconfirmed direct targets, activated, PMID 19920208 (361):
ABCB4 ABCG25 ABCG35 ACA10 ACR4 ACR7 ACS5 ACT7 ADF3 ADR1 ADS2 AFP3 AGP10 AGP20 AGP4 AHL20 ALDH3H1 AOC4 ARF16 ARF6 ARL ARV2 ASP3 AT-HSFA7B AT1G01260
AT1G02360 AT1G02810 AT1G06070 AT1G06980 AT1G09250 AT1G10410 AT1G12080 AT1G12845 AT1G15330 AT1G16850 AT1G16858 AT1G17500 AT1G17620 AT1G19450 AT1G23070 AT1G26270 AT1G26850 AT1G27670 AT1G29980 AT1G34110 AT1G34630 AT1G44830 AT1G53180 AT1G56210 AT1G60060
AT1G62770 AT1G63840 AT1G64650 AT1G65920 AT1G69030 AT1G69526 AT1G70270 AT1G70420 AT1G72100 AT1G72290 AT1G75388 AT1G77200 AT1G77500 AT2G01610 AT2G04500 AT2G14900 AT2G16365 AT2G18690 AT2G20515 AT2G20760 AT2G22900 AT2G28490 AT2G32430 AT2G34020 AT2G34930
AT2G36410 AT2G38090 AT2G39920 AT2G39980 AT2G40280 AT2G41410 AT2G43140 AT2G46170 AT2G46600 AT3G03170 AT3G05920 AT3G15530 AT3G15640 AT3G16180 AT3G17120 AT3G17520 AT3G18060 AT3G19390 AT3G23090 AT3G43270 AT3G43960 AT3G49350 AT3G49930 AT3G51410 AT3G52470
AT3G53990 AT3G54000 AT3G54200 AT3G54940 AT3G56350 AT3G58730 AT3G60520 AT4G01410 AT4G02090 AT4G11020 AT4G12410 AT4G16260 AT4G16500 AT4G16770 AT4G17280 AT4G17670 AT4G22490 AT4G23440 AT4G25280 AT4G26940 AT4G27450 AT4G28650 AT4G29520 AT4G29700 AT4G30170
AT4G30650 AT4G30660 AT4G32870 AT4G33040 AT4G34770 AT4G35070 AT4G35110 AT4G35500 AT4G36010 AT4G36790 AT4G39840 AT5G01790 AT5G02230 AT5G02550 AT5G11000 AT5G11970 AT5G14790 AT5G14920 AT5G16590 AT5G28300 AT5G28630 AT5G38700 AT5G39850 AT5G40630 AT5G44020
AT5G45350 AT5G47060 AT5G48460 AT5G48900 AT5G49280 AT5G55960 AT5G57655 AT5G58660 AT5G59490 AT5G60460 AT5G60680 AT5G60760 AT5G61820 AT5G66080 AT5G67020 ATBFRUCT1 AtCDC48B AtIPCS2 ATP3 ATPMEPCRD bbx23 BBX8 BEE1 BGAL10 BGAL3
BGAL5 BGAL7 BIM1 BME3 BOR1 BSK5 BSK6 BT4 bZIP52 BZS1 CAD5 CAM2 CASP4 CAT6 CBSX5 CEL2 CER1 CGR3 CML23 CML43 COR47 CPK6 CRU2 CSD2 CSLA02
CSLC04 CSLD2 CYP714A1 DAA1 DELTA-OAT DGK1 DGR2 DRT100 DTX35 DUR3 DYL1 EDF3 ELIP1 ELIP2 ENODL18 ERD10 ERD3 ESC EXL2 EXL4 EXLA1 EXO EXO70D1 EXP3 EXPA11
EXPA9 FAF2 FDH FHL FLA2 FLA9 FLP FP6 G3Pp1 GA20OX3 GA3OX1 GAPCP-1 GATL10 GAUT11 GCH GDU2 GH9B1 GH9C2 GH9C3 GLN1.3 GRF1 GRF2 GRF6 GRF7 GRF8
GRH1 GRP7 HB4 HB52 HLS1 HSPRO2 HXK1 HY5 IAA29 IBH1 iqd17 JAZ1 JMJD5 KNAT6 LCR67 LEJ2 LNG1 LOG5 LSH10 LSH6 LTP2 LYK3 MAN2 MC4 mMDH2
MPK7 MRH6 MUM2 MUR3 MYB10 MYB30 MYB51 MYBC1 MYC2 NADP-ME2 NDPK3 NIP2 NRAMP3 NST-K1 ORP3B PATL2 PCME PCR2 PDCB4 PDF2.5 PDIL1-3 PGL2 PHOT1 Phox4 PHYB
PID PIL2 PIP5K1 PLAT2 PLDBETA1 PMR5 PNC2 PORA PRP3 PSK4 PUB19 PYD1 RABG3B RAV1 RGA1 RGL1 RHA2A RHA2B RHS19 SAHH2 SAUR36 SDH1-1 SHM4 sks17 sks3
SLAH2 SMT3 SOB3 SOM SULTR3;1 SYP123 TAA1 TAG1 TBL38 TBL39 TBL41 TBP1 TCP15 TET3 tny TSPO TUB5 TUB6 UCP5 UGD2 UGT71D1 UGT72E1 UGT72E2 UGT85A2 UGT87A2
UMAMIT28 URH1 VHA-A1 VLN2 WAG2 WIP3 XBAT31 XTH30 XTH33 XTH8 XYL1

Unconfirmed direct targets, activated, PMID 20844019 (86):
ACS8, ACS9, AILP1, AT1G02350, AT1G02660, AT1G03610, AT1G19320, AT1G26773, AT1G29090, AT1G29100, AT1G29460, AT1G29490, AT1G52190, AT1G67900, AT1G69160, AT1G69570, AT1G73120, AT1G73480, AT1G73550, AT1G75490, AT2G21200, AT2G32150, AT3G12320, AT3G13980, AT3G19680,
AT3G21330, AT3G50800, AT3G54500, AT3G55240, AT3G62570, AT4G21745, AT4G21926, AT4G33467, AT5G01740, AT5G05965, AT5G06980, AT5G18030, AT5G19110, AT5G44260, AT5G54585, AT5G62280, BBX28, BNQ2, CBF2, CIPK17, CLE7, COL5, DOG1, EXPA8, GolS7,
GulLO4, HAT3, HIPP27, IAA14, J11, LATE, LHCB2.3, NAC004, NCED3, NCED4, OBP4, OFP15, OZF1, OZF2, P1R3, PIL1, PKS2, PKS4, PMAT2, PRE1, PRE5, PRR9, RTFL18, RTFL21, SAUR15,
SAUR19, SAUR20, SAUR22, SAUR24, SAUR28, SAUR29, SEN1, SUS4, TPS11, WES1, YUC8

Unconfirmed direct targets, activated, PMID 21430186 (18):
- AT2G35880 (TPX2 (targeting protein for Xklp2) protein family)
- AT3G50340 (uncharacterized protein)
- AT4G09890 (mediator of RNA polymerase II transcription subunit, putative (DUF3511))
- AT5G02760 (Protein phosphatase 2C family protein)
- AT5G06930 (nucleolar-like protein)
- AT5G50335 (uncharacterized protein)
- BRH1 (brassinosteroid-responsive RING-H2)
- ESE3 (Integrase-type DNA-binding superfamily protein)
- HAT2 (Homeobox-leucine zipper protein 4 (HB-4) / HD-ZIP protein)
- HB28 (homeobox protein 28)
- IAA1 (indole-3-acetic acid inducible)
- IAA2 (indole-3-acetic acid inducible 2)
- JKD (C2H2-like zinc finger protein)
- KAN3 (Homeodomain-like superfamily protein)
- KAT1 (1)
- LNG2 (longifolia2)
- MAKR6 (membrane-associated kinase regulator)
- PIN3 (Auxin efflux carrier family protein)

Unconfirmed direct targets, activated, PMID 22820378 (434):
AT5G64870, AT5G60840, GDPD2, ATTPPA, AT5G63350, ATHSP22.0, AT3G17580, TUB8, AT5G10990, AT3G52460, PLC9, AT1G76740, NAC048, AT1G44542, AT2G15830, TRM5, MYB27, AT1G05710, AT4G15700, MAPKKK15, AT1G71870, GASA4, AT5G03050, AT5G56980, NUDT8,
AT1G06360, CYP94B1, AT4G30180, AT3G61930, AT4G37240, BBX29, AT4G02100, Tic20-IV, TAT7, AT2G34190, AT2G41750, EXO70C2, AT1G10417, APL3, DGR1, AGP5, AT2G44798, AT1G15010, AT1G22910, FAD3, GLN1;4, AT1G62760, AtIPCS1, AT2G30230, ACO2,
RR3, ABF3, AT5G01250, AT4G33560, AT3G20340, LOX5, PCS1, AT5G65380, HB-7, MYB31, ALDH7B4, TOPII, AT1G16290, CYP94B3, BXL1, AT1G18280, AT1G64625, AT4G27657, AGP15, CYP71B20, MCCA, AT3G05910, AT2G20670, PLDP2, AT3G02120,
AT2G26690, AT4G13540, CYCD1;1, AT5G54530, DMP2, AT5G61660, NANA, AT3G06780, CYP78A7, AT3G11420, AT4G23820, DIP2, AT1G67590, PIP2A, AT1G67050, AT3G07340, AT5G25820, AT3G17100, CYP78A6, AT5G01445, HPT1, DWF4, HMGS, AT5G43150, AT5G28150,
chr31, BCAT-1, AT1G15800, AT5G41460, AT4G01335, AT1G17830, AT3G61820, XERICO, PG2, AT5G03180, SAG29, EXPB1, PUB29, G6PD4, AT1G21050, AGP21, AGP1, AT4G39404, ATG8H, AT3G59765, AT1G62480, KDR, MLP165, PGSIP7, RTFL5,
AT1G10140, RHA3B, AT5G25240, AT1G62370, SYTD, MIR172a, AT1G49740, HTA6, AT4G17420, AT3G56290, ZF2, AT2G31940, TRFL8, BRG3, DSEL, SR1, IMS2, AT3G14067, AT1G20790, AT3G23930, AT5G19810, AT2G22620, FLA16, AT1G14730, AT3G14360,
BZIP61, SLAH3, PTI1-4, NAC074, AT1G11740, AT1G02816, AT3G06125, AT1G67360, MEE53, PYL3, ABCG30, AT5G54970, TIP2, IQD18, SAUR26, SAP10, ZAT6, NAC005, ATK3, AT4G35750, AT5G66230, AT1G18290, PIP1A, CMT3, AT5G37010,
AT5G35525, WAT1, AT2G21510, ROT3, KCS5, AT2G17500, AT1G28590, CCA1, AT5G28050, AT2G45040, AT1G67920, AT4G19420, MTP11, PAP1, GAPCP-2, PUB18, AT1G05835, ACR8, MDP40, FER1, ARF1, AT3G01513, AT4G30370, AT3G24715, AT4G34760,
AT4G27435, PAL1, AT1G80130, RTFL1, AT5G39240, XTH16, PIT1, AT3G51400, AGP7, NIT2, AT5G03140, AT1G07985, AT4G23500, PARVUS, AT5G47740, AT4G06744, RD28, LSU3, NAC3, AT4G16750, AT1G29270, MIR390b, HB53, AT5G49800, AT2G42150,
AT1G61260, AT1G20070, WNK3, DMT2, AT3G49220, HAI1, AT5G05180, GH3.17, AT1G22470, HEC2, RLP29, AT5G65300, ATK5, AT4G25020, AT3G61680, AT1G29060, AT3G47010, AT3G57540, AT5G15870, AT5G21950, AT4G36120, MYB7, AT3G21320, TPPJ, CRLK1,
MYB108, AT2G01900, AT5G58520, GAI, BR6OX2, CAT3, AT1G33170, AT1G68620, AT5G55830, EXPA4, ERF10, IAGLU, LSU1, PCR1, AT3G28958, AT5G03120, BCAT-2, UGT84A2, AT5G20700, MIF1, AT2G18010, AT5G59540, AT4G23870, CIPK5, ZFHD1,
AT1G54420, IVD, NRT1.1, XTH32, AT2G47500, AT5G24870, CYP71B19, AT5G14230, sks4, AT1G11120, AT4G20362, FLP1, AGP12, AT2G40008, AT5G50890, AT3G14880, CYP81G1, GATA4, AT1G67270, AT3G49820, XIB, AT3G01750, AGP9, ATCSLA09, TPX2,
IQD19, AT3G16800, AT1G72490, AT2G02170, AT3G18535, UMAMIT36, AT2G46780, AT1G36940, AT2G39210, PAR2, AT2G22122, TPS8, AT1G64710, AT1G78230, AT1G72430, AT1G71110, AT2G25625, AFP1, AT2G36320, AT4G22810, pPLAIIIbeta, ALPHA DOX2, TFIIB, TPPB, AT1G34580,
PATL1, AGP25, MYB68, AT5G14360, MYB84, AT1G54200, YUC6, CYCB2;3, AT1G06580, GAE6, TT7, AT3G59930, BDG1, AT5G23350, AT5G25200, IQD22, AT1G17400, AT2G26695, AT4G30400, SPD1, SAUR63, AT1G24130, AT5G15265, AT1G32090, SYP111,
AT1G29450, ABCG33, BGLU40, AT4G16745, AT1G72240, AT1G52750, NAC019, TPPI, AT3G44610, AT2G37930, ERD14, AT1G69890, ERF9, AT2G34150, AT3G07350, AT2G28315, BUB3.1, AT1G19840, FBH3, PLP1, AT3G01516, RTFL8, AT5G15420, AT3G54400, AT4G15160,
AT1G67750, ASY3, PRR1, AT4G39360, AT3G10320, LOG9, AT3G09730, AT1G53450, AT1G64380, AT4G08160, AGT3, AT1G21140, ASG8, PANK1, RCI2A, SIM, AT5G11650, AT5G02180, AT5G65980, PDS1, AT2G35200, AT2G10940, SNRK2-8, AT1G76250, IRX12,
PA2, AT4G14746, AT3G15115, DREB26, MC5, HIPP25, CCD8, HAM3, RTFL12, AT5G65470, AT5G66580, EXO70C1, AT2G47010, AT1G78850, AT1G22065, AT1G30690, SAUR27, BUBR1, AT1G23040, PIP2B, TBL34, CLC-B, UMAMIT34, AT1G78860, TET9,
AIRP2, AT3G15534, AT5G17160, MYB55, MPK17, AT5G17165, PSK3, AT1G04540, AT1G75590

Unconfirmed direct targets, repressed, PMID 19380720 (41):
- AT1G28310 (Dof-type zinc finger DNA-binding family protein)
- AT1G61730 (DNA-binding storekeeper protein-related transcriptional regulator)
- AT1G71080 (RNA polymerase II transcription elongation factor)
- AT1G76185 (NADH-ubiquinone oxidoreductase chain)
- AT2G33180 (uncharacterized protein)
- AT3G01360 (plant viral-response family protein (DUF716))
- AT3G17130 (Plant invertase/pectin methylesterase inhibitor superfamily protein)
- AT3G29580 (MATH domain/coiled-coil protein)
- AT3G43540 (initiation factor 4F subunit (DUF1350))
- AT3G60380 (cotton fiber protein)
- AT3G61750 (Cytochrome b561/ferric reductase transmembrane with DOMON related domain-containing protein)
- AT4G02715 (flocculation FLO11-like protein)
- AT4G14720 (TIFY domain/Divergent CCT motif family protein)
- AT4G22360 (SWIB complex BAF60b domain-containing protein)
- AT4G27870 (Vacuolar iron transporter (VIT) family protein)
- AT4G30490 (AFG1-like ATPase family protein)
- AT4G38810 (Calcium-binding EF-hand family protein)
- AT4G39050 (Kinesin motor family protein)
- AT5G13250 (RING finger protein)
- AT5G49170 (uncharacterized protein)
- AT5G59740 (UDP-N-acetylglucosamine (UAA) transporter family)
- AT5G66090 (cell wall integrity/stress response component)
- AT5G67050 (alpha/beta-Hydrolases superfamily protein)
- ATM2 (myosin 2)
- BRX (DZC (Disease resistance/zinc finger/chromosome condensation-like region) domain containing protein)
- BS1 (activation-tagged BRI1(brassinosteroid-insensitive 1)-suppressor 1)
- DGD1 (UDP-Glycosyltransferase superfamily protein)
- ELP (extensin-like protein)
- EMF1 (embryonic flower 1 (EMF1))
- HKL1 (hexokinase-like 1)
- HOG1 (S-adenosyl-L-homocysteine hydrolase)
- KLCR2 (Tetratricopeptide repeat (TPR)-like superfamily protein)
- LAX1 (uncharacterized protein)
- MYB11 (myb domain protein 11)
- NF-YC2 (nuclear factor Y, subunit C2)
- OXS3 (oxidative stress 3)
- RAC10 (RAC-like 10)
- TCP11 (TCP family transcription factor)
- TPR1
- TRM12 (hypothetical protein (DUF3741))
- UMAMIT32 (nodulin MtN21 /EamA-like transporter family protein)

Unconfirmed direct targets, repressed, PMID 19619162 (23):
MFP1 PHS1 AT3G15520 AT2G35260 PSB28 AT1G28570 PSAE-1 ENODL2 CA1 GER1 AT5G19940 AT1G33590 PSBQ-2 XTH7 LHCB4.2 AT4G02530 AT5G16030 FSD1 PETE1 PSAD-2 RPT2 OFP16 AT1G29660

Unconfirmed direct targets, repressed, PMID 19920208 (243):
A/N-InvD, AAH, ABA1, ABCG22, ACA3, AGO10, AIB, APC10, ARR9, AST91, AT1G07440, AT1G11700, AT1G12460, AT1G14270, AT1G14345, AT1G15180, AT1G18460, AT1G22630, AT1G23390, AT1G24530, AT1G25275, AT1G25550, AT1G28580, AT1G31920, AT1G49200,
AT1G49500, AT1G50020, AT1G51580, AT1G63420, AT1G64370, AT1G64680, AT1G69420, AT1G70200, AT1G70430, AT1G72500, AT1G73660, AT1G75460, AT1G75580, AT1G80180, AT2G18560, AT2G20050, AT2G20725, AT2G21210, AT2G21220, AT2G24280, AT2G27680, AT2G28940, AT2G37030, AT2G38180, AT2G41090,
AT2G41870, AT2G41890, AT2G42690, AT2G44920, AT2G46220, AT3G01490, AT3G01860, AT3G06750, AT3G14760, AT3G15570, AT3G16010, AT3G23080, AT3G23700, AT3G28040, AT3G29240, AT3G45730, AT3G46540, AT3G46630, AT3G47250, AT3G50790, AT3G53250, AT3G56080, AT3G59340, AT3G59940, AT3G61870,
AT3G63510, AT4G01330, AT4G11320, AT4G14480, AT4G15545, AT4G16980, AT4G17245, AT4G17810, AT4G19830, AT4G22730, AT4G27300, AT4G34220, AT4G37080, AT4G37550, AT4G38690, AT4G38840, AT5G03350, AT5G07020, AT5G09462, AT5G13140, AT5G13760, AT5G14370, AT5G18600, AT5G18850, AT5G22920,
AT5G24000, AT5G26200, AT5G26790, AT5G38510, AT5G38520, AT5G38980, AT5G43870, AT5G47380, AT5G47610, AT5G48540, AT5G50340, AT5G53500, AT5G61670, ATS1, BASL, BBX27, BEH1, BETA-OHASE 2, BGAL2, bHLH071, BLH4, CHLM, CIPK1, CLA1, CLH1,
COG0212, COL3, COL4, CRB, CRR7, CSLA03, CYP38, CYP709B3, CYP72A11, DFL1, DND1, DOF2, DRB3, DRT112, EFE, emb1211, EMB3105, EPR1, ESL1, ESM1, EXPA1, EXPA6, FAH1, FAP3, FD1,
FUG1, GASA6, GER3, GGR, GK-1, GLT1, GLTP3, GLU1, GolS3, GT18, HB-12, HB22, HCF106, HCF244, HDA14, HEMB1, hemf2, HOL1, HPR, IAA18, IGMT4, INT4, IQD24, KAI2, KCS9,
KICP-02, KNAT4, LAF3, LGT8, LHCA2, Lhca6, LHY, LIN2, LOL1, LON2, LPA3, LTO1, MEE11, MES10, MIPS1, MPK5, MSL3, NF-YB2, NIA2, NPQ4, OCT2, OPT3, PAP10, PAP3, PAP8,
PDCB3, PETC, PHV, PIN4, PLP6, PME5, PMI1, PnsB4, PPC2, PPOX, PRK, PSB27, PSBO1, PSBY, PSI-P, PTF1, RAV2, RLM3, RNEE/G, SCPL13, SEP4, SIG4, SIGA, sks9, SLP1,
SMZ, SNG1, SPA1, SQS2, SSL4, STN7, STO, TAPX, TBL10, TBL45, TCP14, TCP3, TIFY7, TPPF, TRM19, TRP1, UGT76C2, ZFN1

Unconfirmed direct targets, repressed, PMID 20844019 (99):
ACS7, ASHH4, AT1G09260, AT1G12190, AT1G15757, AT1G17615, AT1G21990, AT1G24000, AT1G27280, AT1G33760, AT1G35617, AT1G42190, AT1G52900, AT1G55700, AT1G59920, AT1G61105, AT1G73600, AT1G77700, AT1G78030, AT1G78400, AT1G80865, AT2G06166, AT2G16340, AT2G16835, AT2G18193,
AT2G19802, AT2G22426, AT2G27660, AT2G29654, AT2G31005, AT2G34030, AT2G34185, AT2G36053, AT2G39490, AT2G44070, AT2G47340, AT3G10974, AT3G13686, AT3G16851, AT3G18540, AT3G19560, AT3G19690, AT3G23060, AT3G43280, AT3G50337, AT3G53820, AT3G59070, AT3G61827, AT3G63233, AT4G02300,
AT4G04690, AT4G08850, AT4G11540, AT4G14315, AT4G14815, AT4G15690, AT4G18660, AT4G22800, AT4G23103, AT4G28330, AT4G29200, AT4G31355, AT4G36700, AT4G37480, AT5G16567, AT5G28470, AT5G48270, AT5G52901, AT5G54700, AT5G54950, AT5G62360, AT5G66340, ATS3, bZIP75, CHX25,
CHX9, CKI1, cPT4, CRK18, cwINV4, CYP71A26, CYP76C3, CYP79C1, CYP86C1, G3Pp3, KCS18, LCR31, LHT7, LOX4, MYB118, PERK10, RbcX1, RLP21, RLP32, RLP39, SBT5.4, SEP3, SPL, SS4

Unconfirmed direct targets, repressed, PMID 21430186 (2):
PPT2, CXE13

Unconfirmed direct targets, repressed, PMID 22820378 (130):
- ADC2 (arginine decarboxylase 2)
- AGG3 (guanine nucleotide-binding protein subunit gamma)
- AGL20 (AGAMOUS-like 20)
- AGP17 (arabinogalactan protein 17)
- ARF11 (auxin response factor 11)
- ARI12 (RING/U-box superfamily protein)
- AT1G03180 (non-structural protein)
- AT1G05700 (Leucine-rich repeat transmembrane protein kinase protein)
- AT1G14185 (Glucose-methanol-choline (GMC) oxidoreductase family protein)
- AT1G19397 (uncharacterized protein)
- AT1G20515 (ncRNA)
- AT1G23100 (GroES-like family protein)
- AT1G25510 (Eukaryotic aspartyl protease family protein)
- AT1G27050 (homeobox leucine zipper protein)
- AT1G27180 (disease resistance protein (TIR-NBS-LRR class))
- AT1G30680 (toprim domain-containing protein)
- AT1G31835 (uncharacterized protein)
- AT1G31840 (Tetratricopeptide repeat (TPR)-like superfamily protein)
- AT1G32190 (alpha/beta-Hydrolases superfamily protein)
- AT1G35830 (VQ motif-containing protein)
- AT1G45110 (Tetrapyrrole (Corrin/Porphyrin) Methylase)
- AT1G49220 (RING/U-box superfamily protein)
- AT1G55550 (P-loop containing nucleoside triphosphate hydrolases superfamily protein)
- AT1G73066 (Leucine-rich repeat family protein)
- AT2G14880 (SWIB/MDM2 domain superfamily protein)
- AT2G15000 (caspase-6 protein)
- AT2G19870 (tRNA/rRNA methyltransferase (SpoU) family protein)
- AT2G34315 (avirulence induced family protein)
- AT2G38390 (Peroxidase superfamily protein)
- AT2G40700 (P-loop containing nucleoside triphosphate hydrolases superfamily protein)
- AT2G44670 (senescence-associated family protein (DUF581))
- AT2G46160 (RING/U-box superfamily protein)
- AT3G05625 (Tetratricopeptide repeat (TPR)-like superfamily protein)
- AT3G06778 (Chaperone DnaJ-domain superfamily protein)
- AT3G06880 (Transducin/WD40 repeat-like superfamily protein)
- AT3G08660 (Phototropic-responsive NPH3 family protein)
- AT3G15720 (Pectin lyase-like superfamily protein)
- AT3G17830 (Molecular chaperone Hsp40/DnaJ family protein)
- AT3G28650 (Cysteine/Histidine-rich C1 domain family protein)
- AT3G29644 (ncRNA)
- AT3G51660 (Tautomerase/MIF superfamily protein)
- AT3G53170 (LOW protein: PPR containing protein)
- AT3G56360 (uncharacterized protein)
- AT3G59890 (Dihydrodipicolinate reductase, bacterial/plant)
- AT3G61198 (ncRNA)
- AT4G04630 (senescence regulator (Protein of unknown function, DUF584))
- AT4G16140 (proline-rich family protein)
- AT4G18940 (RNA ligase/cyclic nucleotide phosphodiesterase family protein)
- AT4G19130 (Replication factor-A protein 1-like protein)
- AT4G21910 (MATE efflux family protein)
- AT4G22485 (Bifunctional inhibitor/lipid-transfer protein/seed storage 2S albumin superfamily protein)
- AT4G25070 (caldesmon-like protein)
- AT4G25707 (splicing factor 3A subunit)
- AT4G27340 (Met-10+ like family protein)
- AT4G27980 (trichohyalin-like protein (DUF3444))
- AT4G37810 (EPIDERMAL PATTERNING FACTOR-like protein)
- AT4G37850 (basic helix-loop-helix (bHLH) DNA-binding superfamily protein)
- AT5G05250 (uncharacterized protein)
- AT5G14650 (Pectin lyase-like superfamily protein)
- AT5G22100 (RNA cyclase family protein)
- AT5G23360 (GRAM domain-containing protein / ABA-responsive protein-like protein)
- AT5G44572 (uncharacterized protein)
- AT5G48940 (Leucine-rich repeat transmembrane protein kinase family protein)
- AT5G52890 (AT hook motif-containing protein)
- AT5G54710 (Ankyrin repeat family protein)
- AT5G57010 (calmodulin-binding family protein)
- AT5G58900 (Homeodomain-like transcriptional regulator)
- AT5G62350 (Plant invertase/pectin methylesterase inhibitor superfamily protein)
- AT5G62370 (Tetratricopeptide repeat (TPR)-like superfamily protein)
- AT5G67385 (Phototropic-responsive NPH3 family protein)
- BBX15 (B-box type zinc finger protein with CCT domain-containing protein)
- BLH11 (BEL1-like homeodomain 11)
- BRG2 (zinc ion binding protein)
- CAX1 (cation exchanger 1)
- CEL5 (cellulase 5)
- CGLD27 (DUF1230 family protein (DUF1230))
- CIL (CCT motif family protein)
- CKX7 (cytokinin oxidase 7)
- Cpn60alpha2 (TCP-1/cpn60 chaperonin family protein)
- CRF4 (cytokinin response factor 4)
- CYP79B3 (cytochrome P450, family 79, subfamily B, polypeptide 3)
- DTA4 (downstream target of AGL15-4)
- EDA25 (CCAAT-binding factor)
- EMB1290 (cysteine-rich receptor-like protein kinase 17)
- EMB269 (GTP1/OBG family protein)
- ESR1 (Integrase-type DNA-binding superfamily protein)
- Fes1B (Fes1B)
- FIB2 (fibrillarin 2)
- FRL2 (FRIGIDA like 2)
- FRO2 (ferric reduction oxidase 2)
- FRO3 (ferric reduction oxidase 3)
- GATA17 (GATA transcription factor 17)
- GCL1 (GCR2-like 1)
- GDU5 (glutamine dumper 5)
- GGPS3 (geranylgeranyl pyrophosphate synthase 3)
- GLY1 (NAD-dependent glycerol-3-phosphate dehydrogenase family protein)
- GOS11 (golgi snare 11)
- GRF4 (growth-regulating factor 4)
- GYRB2 (DNA GYRASE B2)
- HDT4 (histone deacetylase-related / HD-like protein)
- HSP60-2 (heat shock protein 60-2)
- MAP1C (methionine aminopeptidase 1B)
- MEB1 (vacuolar iron transporter (VIT) family protein)
- MEE3 (Homeodomain-like superfamily protein)
- MIR159b (ncRNA)
- MIR167a (ncRNA)
- MIR169a (ncRNA)
- MIR396b (ncRNA)
- MLO12 (Seven transmembrane MLO family protein)
- NAC042 (NAC domain containing protein 42)
- NF-YA6 (nuclear factor Y, subunit A6)
- NRPA2 (nuclear RNA polymerase A2)
- OLI2 (S-adenosyl-L-methionine-dependent methyltransferases superfamily protein)
- PARP2 (poly(ADP-ribose) polymerase)
- PER4 (Peroxidase superfamily protein)
- PIF7 (phytochrome-interacting factor7)
- PRMT1A (protein arginine methyltransferase 1A)
- PTAC12 (plastid transcriptionally active 12)
- PYE (basic helix-loop-helix (bHLH) DNA-binding superfamily protein)
- ROC1 (rotamase CYP 1)
- RTFL17 (ROTUNDIFOLIA like 17)
- SAG21 (senescence-associated gene 21)
- scpl50 (serine carboxypeptidase-like 50)
- SNOR37-2 (ncRNA)
- SPDS2 (spermidine synthase 2)
- SUC1 (sucrose-proton symporter 1)
- TCH3 (Calcium-binding EF hand family protein)
- TPD1 (tapetum determinant 1)
- TSO2 (Ferritin/ribonucleotide reductase-like family protein)
- UPS2 (ureide permease 2)
